Relations of Homo sapiens AQP11 in curated interaction databases, through Pathway Commons

AQP11 interacts with STAT5A (BioGRID) [PMID 21988832].